ZNF138 (zinc finger protein 138)
Homo sapiens, ChEA3 tissue library, ovary

Content: genes co-expressed with the factor in samples of this tissue

Co-expressed genes (300):
ZNF107 ZNF680 ZNF92 ZMYM2 TRMT13 ZNF800 ORC5 DCUN1D1 ZBTB33 MTERF1 OMA1 ZNF644 FRS2 ZNF254 ZBED8L CPSF3 STXBP3 TBK1 THNSL1 OSGEPL1 KLHL27 KRIT1 UFL1 CEPT1 SYPL1
FASTKD2 RINT1 PCNP NRIP1 TIGD4 EIF3E SAMTOR CEBPZ FOXN2 AQR AFTPH RP11-313P13.4 IFT74 LIN9 MIS18BP1 RBM27 ALG6 TOP2B VPS45 QSER1 RNF138 RP11-111K18.1 COPB1 MANEA SMARCAD1
COA6 SH3BGRL HNRNPLL TRIP11 RP4-777O23.3 MMADHC ZBTB41 CRNKL1 ABHD13 ASNSD1 CEP70 AKAP9 PLEKHF2 ZMYM5 IKZF5 ATL2 GTF2IP4 ZNF292 ZNF148 PHIP SRFBP1 GABPA DDX50 SIX4 ZNF117
RIOX2 ZNF816 ETAA1 CFAP36 CCNG1 ZMYM1 VRK2 USPL1 COPS2 ZNRF2 SUCO YAE1 PDCD6IP TTC17 FAM204A TRAPPC13 TTC21B ZC3H11A PREPL LARS1 DPY19L4 SKIL MSH2 SF3B1 ASF1A
ZMYM6 C5orf15 GTF2I TMEM60 SHOC2 GOLGA5 ZNF140 PDCD10 ST13 PPP4R3A WAPL HTATSF1 ENPP4 KATNBL1 POT1 PAPOLA TERF1 RAB22A STAM2 TRMT1L MYNN MTERF3 FPGT API5 DNAJC21
LEO1 RAB11FIP2 PPP2R5C ZSCAN16 EDEM3 TPR NOL8 DLD EIF3M U2SURP TRIT1 RB1 RPL7 PTEN TRMT10C RPS27 ROCK2 C18ORF21 FAM133B LCA5 ARV1 PPP1R9A PIK3CA FANCL ZMYM4
GOLGA4 JMJD1C RAD50 CAPN7 CCNT2 SASS6 OXR1 MRPS31 TMED10 MIOS H3-3A ZNF708 MED21 PHF6 SPAST ARFIP1 METTL18 PKN2 SNX4 PMPCB AP5M1 ARHGAP5 ATAD1 ARL5A SNX16
SP3 PUM2 MORC3 ZNF184 LIN7C ZDHHC6 ZNF280C SDHAF3 RLF ATRX CTD-2021K4.1 MSH3 C1D IMMP2L PPIL4 TAX1BP1 COXFA4 TCAIM TCEAL8 TMEM260 SCYL2 PPA1 LMBRD1 RPS25 DRAM2
MTIF3 FHIP2A RBAK CREB1 ACADM CUL3 FASTKD1 WDR75 LYSMD3 ZNF518A KIAA1143 EMC2 GPBP1 PDS5A IMPACT CGGBP1 PMS1 PIGC ZDHHC20 TWF1 PIAS1 THUMPD3 ZNF322 PIK3C2A ATOSA
ZBTB6 CLDN12 UBXN2B NMD3 RPL9P8 VPS50 KIF20B NKRF NECTIN3 KRCC1 EXOC1 RNF13 RMP64 MAP4K3 MEAF6 GORAB SRPK2 RBBP4 SRSF10 ZC3H15 RPE SPA17 LAMP2 SEPTIN7 RO60
ZNF770 SLC30A9 HMGB1 PPP1CB COP1 SUV39H2 RAB5A SIKE1 ANKRD36BP1 TRMT5 EEA1 FBXO30 MKLN1 NUDT12 PUS7 ATP6V1A MED23 MRPL35 CD2AP ALG10 CASD1 DSG2 ZNF84 TMED2 RP11-432B6.3
ZNF721 ZZZ3 HAT1 LRRC1 CEP295 CWC22 CENPF FNBP1L COPB2 TIA1 TBL1XR1 CEP83 CSE1L TXNL1 CTDSPL2 ZNF33A MBD4 EEF1AKMT2 ASPM SNX13 ARID2 CIBAR1 ARL13B OBI1 ESD
